Organism: Xenopus laevis
Source: Gene Ontology annotations
Aspect: molecular function
Evidence codes: IEA electronic annotation

Genes annotated directly (1):
- agps.L: enables, IEA

GO term: alkylglycerone-phosphate synthase activity
Catalysis of the reaction: 1-acyl-glycerone 3-phosphate + a long-chain alcohol = 1-alkyl-glycerone 3-phosphate + a long-chain acid anion.
Identifier: GO:0008609
Parent terms: is a transferase activity, transferring alkyl or aryl (other than methyl) groups
